Hepatic Insufficiency
Mus musculus, Rat Genome Database disease ontology annotations

Conditions in which the LIVER functions fall below the normal ranges. Severe hepatic insufficiency may cause LIVER FAILURE or DEATH. Treatment may include LIVER TRANSPLANTATION.

Identifier: DOID:9004250
Synonyms: Liver Insufficiency
Parent terms: is a liver disease
Child terms with annotated genes: Small-For-Size Syndrome (3); Liver Failure (165)
Evidence codes: EXP inferred from experiment; ISO sequence orthology

Genes annotated directly (10):
- Alb (albumin): ISO from CTD PMID:30026087
- Cygb (cytoglobin): ISO from CTD PMID:30026087
- Fgf15 (fibroblast growth factor 15): EXP from CTD PMID:28673684
- Keap1 (kelch-like ECH-associated protein 1): ISO from CTD PMID:30026087
- Mapk14 (mitogen-activated protein kinase 14): ISO from CTD PMID:30026087
- Nfe2l2 (nuclear factor, erythroid derived 2, like 2): ISO from CTD PMID:30026087
- Nos2 (nitric oxide synthase 2, inducible): ISO from CTD PMID:30026087
- Nos3 (nitric oxide synthase 3, endothelial cell): ISO from CTD PMID:30026087
- Rela (Rela proto-oncogene, NFKB subunit): ISO from CTD PMID:30026087
- Tgfb1 (transforming growth factor, beta 1): ISO from CTD PMID:30026087

Further genes annotated to more specific terms (163):
Aars1, Abcb11, Abcb1b, Abcb4, Abcc2, Abo, Acadm, Alms1, Angpt2, Anp32a, Apoc2, Arg1, Asl, Ass1, Atg7, Atm, Atp7b, Bad, Brip1, Casp12, Casp3, Casp8, Casp9, Cast, Ccl2,
Ccl20, Ccl3, Ccl4, Ccl5, Cd14, Cd163, Cd74, Cdan1, Col1a2, Cps1, Csf3, Cxcl10, Cxcl15, Dguok, Dld, Eif2ak3, Epor, Ern1, F2, F5, F7, Fabp1, Fah, Fas, Fasl,
Fbp1, Fbp2, Fga, Foxp3, Fst, G6pc1, G6pdx, Gabra1, Gabrb1, Gabrg2, Galt, Gc, Gfer, Gfm1, Gfm2, Glud1, Glul, Gnb1, Gpnmb, Gpt, Gria1, Gsn, Gys2, H2-Ab1, H2-Eb1,
H4c1, Hbb-b1, Hgf, Hif1a, Hmgb1, Hmox1, Hspa8, Idh1, Ifnl2, Ifnl3, Il10, Il18, Il1b, Il1rl1, Il1rn, Il21, Il27, Il6, Inhba, Ins1, Ins2, Insr, Kcnj10, Kit, Krt18,
Krt8, Lars1, Ldha, Lep, Lrp1, Lta, Ltc4s, Maoa, Maob, Mapk8, Mdh1, Met, Mgst2, Mir122, Mir146, Mir221, Mir223, Mpv17, Mrpl44, Mrps22, mt-Atp8, Nars2, Nbas, Nos1, Oprm1,
Orm1, Otc, Panx1, Pmm2, Polg, Pomc, Ppp1r15a, Prkdc, Psmd11, Ptafr, Ptgs1, Ptgs2, Qdpr, Rida, Rint1, Ripk3, Rps10, Rps6, Rps9, S100b, Sco1, Scyl1, Serpinc1, Tfam, Thbd,
Tlr3, Tlr4, Tnf, Tnfrsf1a, Trmu, Tspo, Ucp2, Ugt1a1, Vars2, Vegfa, Wars2, Xbp1, Yars1
